Organism: Mus musculus
Source: Alliance of Genome Resources curated wild-type expression (part 7 of 11)
Aspect: anatomical structure
Further genes annotated only to more specific terms: 519

Genes expressed here, continued:
- Men1: (TS28, RNA in situ) PMID:9893060
- Mepce: (TS28, knock-in reporter) PMID:24194600
- Mertk: (TS23, RNA in situ) PMID:16602821; (TS28, RNA in situ) PMID:16602821; 1 more
- Mesp1: (TS27, RNA in situ) PMID:15618518
- Met: (TS28, western) PMID:12397180; (TS23, RNA in situ) PMID:16602821
- Metrn: (TS24, RNA in situ) PMID:15085178; (TS26, RNA in situ) PMID:15085178
- Metrnl: (TS28, RNA in situ) PMID:16602821; (TS23, RNA in situ) PMID:16602821
- Mettl16: (TS28, knock-in reporter) PMID:24194600
- Mettl2: (TS23, RNA in situ) PMID:16602821; (TS28, RNA in situ) PMID:16602821
- Mettl22: (TS28, knock-in reporter) PMID:24194600; (TS28, RNA in situ) PMID:16602821; 1 more
- Mettl28: (TS28, knock-in reporter) PMID:24194600
- Mfap2: (TS28, RNA in situ) PMID:16602821; (TS23, RNA in situ) PMID:16602821
- Mfap4: (TS22, RNA in situ) PMID:21440680
- Mfng: (TS22, RNA in situ) PMID:14681479
- Mfsd11: (TS28, RT-PCR) PMID:27272503
- Mfsd2a: (TS28, knock-in reporter) PMID:24194600
- Mfsd8: (TS28, knock-in reporter) PMID:24194600
- Mgat3: (TS22, RNA in situ) PMID:14681479
- Mgat4b: (TS22, RNA in situ) PMID:14681479
- Mgat5: (TS22, RNA in situ) PMID:14681479; (TS28, knock-in reporter) PMID:10700233
- Mgst1: (TS22, RNA in situ) PMID:14681479
- Mgst3: (TS22, RNA in situ) PMID:14681479
- Micos13: (TS28, knock-in reporter) PMID:24194600
- Mid1: (TS28, RNA in situ) PMID:24194544; (TS27, RNA in situ) PMID:15618518; 1 more
- Mid1ip1: (TS22, RNA in situ) PMID:15070402; (TS28, knock-in reporter) PMID:24194600
- Mid2: (TS22, RNA in situ) PMID:14681479
- Mif: (TS23, RNA in situ) PMID:16602821; (TS22, RNA in situ) PMID:14681479; 1 more
- Mif4gd (MIF4G domain containing): (TS28, knock-in reporter) PMID:24194600
- Mims2: (TS28, knock-in reporter) PMID:24194600
- Mipol1: (TS28, RNA in situ) PMID:15226823
- Mir106a: (TS28, RT-PCR) PMID:21718763; (TS27, RT-PCR) PMID:21718763; 1 more
- Mir124-2hg: (TS28, RNA in situ) PMID:15226823
- Mir124a-1: (TS28, northern) PMID:15845075; (TS27, RT-PCR) PMID:21718763; 3 more
- Mir124a-2: (TS28, northern) PMID:15845075; (TS27, northern) PMID:15845075; 3 more
- Mir124a-3: (TS27, RT-PCR) PMID:21718763; (TS28, RT-PCR) PMID:21718763; 3 more
- Mir125a: (TS27, northern) PMID:15845075; (TS28, northern) PMID:15845075
- Mir125b-1: (TS28, northern) PMID:15845075; (TS27, northern) PMID:15845075
- Mir125b-2: (TS28, northern) PMID:15845075; (TS27, northern) PMID:15845075
- Mir127: (TS24, RT-PCR) PMID:21718763; (TS28, RT-PCR) PMID:21718763; 1 more
- Mir128-1: (TS28, northern) PMID:15845075; (TS27, northern) PMID:15845075
- Mir128-2: (TS27, northern) PMID:15845075; (TS28, northern) PMID:15845075
- Mir129-1: (TS27, RT-PCR) PMID:21718763; (TS24, RT-PCR) PMID:21718763; 2 more
- Mir129-2: (TS27, RT-PCR) PMID:21718763; (TS24, RT-PCR) PMID:21718763; 2 more
- Mir130a: (TS27, RT-PCR) PMID:21718763; (TS26, RNA in situ) PMID:21486751; 2 more
- Mir130b: (TS28, RT-PCR) PMID:21718763; (TS24, RT-PCR) PMID:21718763; 1 more
- Mir132: (TS27, RT-PCR) PMID:21718763; (TS28, RT-PCR) PMID:21718763; 1 more
- Mir135a-1: (TS28, RT-PCR) PMID:21718763; (TS24, RT-PCR) PMID:21718763; 1 more
- Mir135a-2: (TS28, RT-PCR) PMID:21718763; (TS27, RT-PCR) PMID:21718763; 1 more
- Mir137 (microRNA 137): (TS27, RT-PCR) PMID:21718763; (TS24, RT-PCR) PMID:21718763; 1 more
- Mir138-1: (TS27, RT-PCR) PMID:21718763; (TS24, RT-PCR) PMID:21718763; 1 more
- Mir138-2: (TS28, RT-PCR) PMID:21718763; (TS27, RT-PCR) PMID:21718763; 1 more
- Mir18: (TS24, RT-PCR) PMID:21718763; (TS27, RT-PCR) PMID:21718763; 1 more
- Mir19b-1: (TS24, RT-PCR) PMID:21718763; (TS28, RT-PCR) PMID:21718763; 1 more
- Mir19b-2: (TS27, RT-PCR) PMID:21718763; (TS24, RT-PCR) PMID:21718763; 1 more
- Mir1a-1: (TS28, RT-PCR) PMID:21718763; (TS27, RT-PCR) PMID:21718763; 1 more
- Mir1a-2: (TS24, RT-PCR) PMID:21718763; (TS27, RT-PCR) PMID:21718763; 1 more
- Mir20a: (TS24, RT-PCR) PMID:21718763; (TS28, RT-PCR) PMID:21718763; 1 more
- Mir22: (TS28, RT-PCR) PMID:21718763; (TS27, RT-PCR) PMID:21718763; 1 more
- Mir221: (TS28, RT-PCR) PMID:23390134
- Mir23a: (TS27, northern) PMID:15845075; (TS24, RT-PCR) PMID:21718763; 3 more
- Mir23b: (TS27, northern) PMID:15845075; (TS28, northern) PMID:15845075
- Mir24-1: (TS28, RT-PCR) PMID:21718763; (TS24, RT-PCR) PMID:21718763; 1 more
- Mir24-2: (TS27, RT-PCR) PMID:21718763; (TS28, RT-PCR) PMID:21718763; 1 more
- Mir26a-1: (TS24, RT-PCR) PMID:21718763; (TS28, RT-PCR) PMID:21718763; 3 more
- Mir26a-2: (TS28, northern) PMID:15845075; (TS24, RT-PCR) PMID:21718763; 3 more
- Mir26b: (TS28, northern) PMID:15845075; (TS27, northern) PMID:15845075
- Mir27b: (TS28, RT-PCR) PMID:21718763; (TS27, RT-PCR) PMID:21718763; 1 more
- Mir29a: (TS24, RT-PCR) PMID:21718763; (TS27, RT-PCR) PMID:21718763; 1 more
- Mir29b-1: (TS28, northern) PMID:15845075; (TS24, RT-PCR) PMID:21718763; 3 more
- Mir29b-2: (TS27, northern) PMID:15845075; (TS24, RT-PCR) PMID:21718763; 3 more
- Mir29c: (TS27, northern) PMID:15845075; (TS28, northern) PMID:15845075
- Mir3099: (TS28, RT-PCR) PMID:21466694
- Mir30d (microRNA 30d): (TS28, RT-PCR) PMID:21718763; (TS24, RT-PCR) PMID:21718763; 1 more
- Mir344b: (TS23, RNA in situ) PMID:27034842; (TS21, RNA in situ) PMID:27034842
- Mir344c: (TS23, RNA in situ) PMID:27034842; (TS21, RNA in situ) PMID:27034842
- Mir34a (microRNA 34a): (TS27, RT-PCR) PMID:21718763; (TS28, RT-PCR) PMID:21718763; 1 more
- Mir370: (TS23, RNA in situ) PMID:23399934
- Mir497: (TS24, RT-PCR) PMID:21718763; (TS28, RT-PCR) PMID:21718763; 1 more
- Mir7-1: (TS28, RT-PCR) PMID:29887379; (TS28, northern) PMID:29887379
- Mir7-2: (TS28, northern) PMID:29887379
- Mir7b: (TS28, RT-PCR) PMID:29887379
- Mir9-1: (TS27, northern) PMID:15845075; (TS28, northern) PMID:15845075
- Mir9-2: (TS28, northern) PMID:15845075; (TS27, northern) PMID:15845075
- Mir9-2hg: (TS22, RNA in situ) PMID:14681479
- Mir9-3: (TS28, northern) PMID:15845075; (TS27, northern) PMID:15845075
- Mir93: (TS27, RT-PCR) PMID:21718763; (TS28, RT-PCR) PMID:21718763; 1 more
- Mirg: (TS23, RNA in situ) PMID:22033866; (TS21, RNA in situ) PMID:22033866
- Mirlet7a-1: (TS28, RT-PCR) PMID:21718763; (TS27, RT-PCR) PMID:21718763; 1 more
- Mirlet7a-2: (TS24, RT-PCR) PMID:21718763; (TS27, RT-PCR) PMID:21718763; 1 more
- Mirlet7d: (TS27, RNA in situ) PMID:31653921; (TS24, RNA in situ) PMID:31653921; 1 more
- Mirlet7g: (TS28, RT-PCR) PMID:21718763; (TS27, RT-PCR) PMID:21718763; 1 more
- Mis18a: (TS22, RNA in situ) PMID:14681479
- Mitf: (TS23, RNA in situ) PMID:21267068; (TS28, RT-PCR)
- Mki67: (TS25, immunohistochemistry) PMID:21419114; (TS22, RNA in situ) PMID:14681479; 8 more
- Mlc1: (TS28, knock-in reporter) PMID:24194600
- Mlh1: (TS28, knock-in reporter) PMID:24194600
- Mlh3: (TS28, knock-in reporter) PMID:24194600
- Mllt1: (TS26, RNA in situ) PMID:19000783; (TS24, RNA in situ) PMID:19000783
- Mllt11: (TS26, knock-in reporter) PMID:38509451; (TS26, RNA in situ) PMID:38509451; 2 more
- Mllt3: (TS21, knock-in reporter) PMID:19000783; (TS26, RNA in situ) PMID:19000783; 2 more
- Mlst8: (TS23, RNA in situ) PMID:16602821; (TS28, RNA in situ) PMID:16602821
- Mlx (MAX-like protein X): (TS28, knock-in reporter) PMID:24194600
- Mm2pr: (TS28, RNA in situ) PMID:16602821; (TS23, RNA in situ) PMID:16602821
- Mme: (TS28, RT-PCR)
- Mmgt2: (TS28, knock-in reporter) PMID:24194600
- Mmp15: (TS22, RNA in situ) PMID:14681479
- Mmp16: (TS28, knock-in reporter) PMID:24194600; (TS28, knock-in reporter); 1 more
- Mmp17: (TS28, RT-PCR); (TS22, knock-in reporter) PMID:28926609; 2 more
- Mmp24: (TS25, northern) PMID:11714638; (TS28, northern) PMID:11714638; 3 more
- Mmp8: (TS28, knock-in reporter) PMID:24194600
- Mmp9: (TS23, RNA in situ) PMID:7493406; (TS21, RNA in situ) PMID:7493406
- Mnat1: (TS28, RT-PCR)
- Mndal: (TS23, RNA in situ) PMID:16602821; (TS28, RNA in situ) PMID:16602821
- Mns1 (meiosis-specific nuclear structural protein 1): (TS28, RT-PCR)
- Mob2: (TS28, knock-in reporter) PMID:24194600
- Mobp: (TS28, RT-PCR) PMID:15018818; (TS26, RT-PCR) PMID:15018818; 2 more
- Mog: (TS27, RT-PCR) PMID:18490449; (TS26, RT-PCR) PMID:18490449; 1 more
- Mogs: (TS28, knock-in reporter) PMID:24194600
- Morc3: (TS22, RNA in situ) PMID:12466854
- Mos: (TS28, RNase protection) PMID:8790740
- Mov10: (TS27, immunohistochemistry) PMID:28662698
- Moxd1: (TS28, knock-in reporter) PMID:24194600
- Mpc1: (TS28, RNA in situ) PMID:16602821; (TS23, RNA in situ) PMID:16602821
- Mpdz: (TS23, RNA in situ) PMID:16602821; (TS22, RNA in situ) PMID:21440680; 1 more
- Mpl: (TS27, immunohistochemistry) PMID:20667107
- Mpp2: (TS28, knock-in reporter) PMID:24194600
- Mpp3: (TS28, knock-in reporter) PMID:24194600
- Mpp4: (TS28, RT-PCR) PMID:27163549
- Mpzl1: (TS28, knock-in reporter) PMID:24194600
- Mrgpre: (TS28, knock-in reporter) PMID:24194600
- Mrm3: (TS28, knock-in reporter) PMID:24194600
- Mrpl15: (TS28, RNA in situ) PMID:16602821; (TS23, RNA in situ) PMID:16602821
- Mrpl18: (TS28, knock-in reporter) PMID:24194600
- Mrpl22: (TS28, knock-in reporter) PMID:24194600
- Mrpl40 (mitochondrial ribosomal protein L40): (TS28, RT-PCR) PMID:14614146
- Mrpl47: (TS28, knock-in reporter) PMID:24194600
- Mrpl49: (TS23, RNA in situ) PMID:16602821; (TS28, RNA in situ) PMID:16602821
- Mrpl51: (TS28, knock-in reporter) PMID:24194600
- Mrpl58: (TS28, RNA in situ) PMID:16602821; (TS28, knock-in reporter) PMID:24194600; 1 more
- Mrps16 (mitochondrial ribosomal protein S16): (TS28, RNA in situ) PMID:16602821; (TS23, RNA in situ) PMID:16602821
- Mrps17: (TS27, RNA in situ) PMID:15618518
- Mrps18c (mitochondrial ribosomal protein S18C): (TS28, knock-in reporter) PMID:24194600
- Mrps22: (TS23, RNA in situ) PMID:16602821; (TS28, RNA in situ) PMID:16602821
- Mrps25: (TS28, knock-in reporter) PMID:24194600
- Mrtfa: (TS28, western) PMID:16945101; (TS26, RT-PCR) PMID:16945101; 2 more
- Ms4a1: (TS23, RNA in situ) PMID:16602821; (TS28, RNA in situ) PMID:16602821; 1 more
- Msh6: (TS26, RNA in situ) PMID:8812455
- Msi1: (TS28, RT-PCR) PMID:36473869; (TS28, western) PMID:36473869; 2 more
- Msi2: (TS23, RNA in situ) PMID:16602821; (TS28, RNA in situ) PMID:16602821; 3 more
- Msmo1: (TS23, RNA in situ) PMID:16602821; (TS28, RNA in situ) PMID:16602821
- Msn: (TS28, RNA in situ) PMID:23229862
- Msx1: (TS28, RNA in situ) PMID:16602821; (TS27, RNA in situ) PMID:15618518; 1 more
- mt-Co1: (TS28, northern) PMID:11585841
- mt-Nd3: (TS28, RT-PCR)
- mt-Nd5: (TS23, RNA in situ) PMID:16602821; (TS28, RNA in situ) PMID:16602821
- Mta2: (TS27, RNA in situ) PMID:15618518
- Mtap: (TS22, RNA in situ) PMID:14681479
- Mtbp: (TS22, RNA in situ) PMID:21440680
- Mtch2: (TS28, knock-in reporter) PMID:24194600
- Mtcl3: (TS28, RNA in situ) PMID:15226823; (TS22, RNA in situ) PMID:14681479
- Mtcp1: (TS28, RT-PCR)
- Mtf1: (TS28, knock-in reporter) PMID:24194600
- Mtf2: (TS22, RNA in situ) PMID:14681479
- Mthfd1 (methylenetetrahydrofolate dehydrogenase (NADP+ dependent), methenyltetrahydrofolate cyclohydrolase, formyltetrahydrofolate synthase): (TS22, RNA in situ) PMID:14681479; (TS28, knock-in reporter) PMID:24194600
- Mthfd2: (TS22, RNA in situ) PMID:14681479; (TS28, knock-in reporter) PMID:24194600
- Mthfd2l: (TS28, RNA in situ) PMID:15226823
- Mthfr (methylenetetrahydrofolate reductase): (TS23, RNA in situ) PMID:16602821; (TS28, RNA in situ) PMID:16602821
- Mthfs: (TS22, RNA in situ) PMID:14681479
- Mthfsl: (TS22, RNA in situ) PMID:14681479
- Mtmr1: (TS28, knock-in reporter); (TS22, RNA in situ) PMID:14681479; 1 more
- Mtmr2: (TS28, knock-in reporter); (TS28, RT-PCR)
- Mtmr3: (TS28, knock-in reporter) PMID:24194600
- Mtmr6: (TS22, RNA in situ) PMID:14681479
- Mtmr7: (TS22, RNA in situ) PMID:14681479; (TS28, RNA in situ) PMID:16602821; 1 more
- Mtnr1a: (TS28, RT-PCR)
- Mtor: (TS23, RNA in situ) PMID:16602821; (TS28, RNA in situ) PMID:16602821
- Mtpn: (TS22, RNA in situ) PMID:14681479
- Mtss1: (TS28, RT-PCR) PMID:21406566; (TS28, western) PMID:21406566
- Mtss2 (MTSS I-BAR domain containing 2): (TS28, western) PMID:21406566
- Mtus1: (TS28, RNA in situ) PMID:15226823
- Mupc: (TS22, RNA in situ) PMID:14681479
- Mvk: (TS22, RNA in situ) PMID:14681479
- Mxd1: (TS22, RNA in situ) PMID:14681479; (TS28, RNA in situ) PMID:9519870
- Mxd3: (TS22, RNA in situ) PMID:21440680
- Myb: (TS28, knock-in reporter) PMID:24194600; (TS22, RNA in situ) PMID:14681479; 2 more
- Mybbp1a: (TS22, RNA in situ) PMID:14681479
- Mybl2: (TS28, RNA in situ) PMID:16061694
- Myc: (TS23, RNA in situ) PMID:16602821; (TS28, RNA in situ) PMID:16602821
- Mycbp2: (TS28, RNA in situ) PMID:12036515; (TS27, RNA in situ) PMID:12036515
- Mycl: (TS27, RNA in situ) PMID:15618518
- Mycn: (TS21, knock-in reporter) PMID:24397388; (TS23, RNA in situ) PMID:16602821; 3 more
- Myf5: (TS28, RT-PCR)
- Myg1: (TS28, RT-PCR) PMID:19014353
- Myh10: (TS23, western) PMID:31586559; (TS28, RT-PCR) PMID:30995482
- Myh11: (TS28, RT-PCR)
- Myh14: (TS28, RT-PCR) PMID:19240025; (TS24, RT-PCR) PMID:19240025
- Myl4: (TS28, RT-PCR)
- Myl6: (TS28, RT-PCR)
- Mylip: (TS22, RNA in situ) PMID:14681479; (TS28, knock-in reporter) PMID:24194600
- Mylk: (TS23, RNA in situ) PMID:16602821; (TS28, RNA in situ) PMID:16602821
- Myo10: (TS28, RNA in situ) PMID:16602821; (TS23, RNA in situ) PMID:16602821
- Myo18a: (TS25, western) PMID:33378124; (TS28, western) PMID:33378124
- Myo1b: (TS23, RNA in situ) PMID:16602821; (TS28, RNA in situ) PMID:16602821
- Myo3b: (TS28, knock-in reporter) PMID:24194600
- Myo5a: (TS28, RNA in situ) PMID:16602821; (TS28, immunohistochemistry) PMID:18687884; 1 more
- Myo7a: (TS23, RNA in situ) PMID:16602821; (TS28, RNA in situ) PMID:16602821
- Myo9b: (TS28, RT-PCR) PMID:10580159
- Myorg: (TS28, knock-in reporter) PMID:24194600
- Myrip: (TS28, knock-in reporter) PMID:24194600
- Myt1l (myelin transcription factor 1-like): (TS28, northern) PMID:9130664; (TS27, RNA in situ) PMID:15618518; 4 more
- N4bp3: (TS28, knock-in reporter) PMID:24194600
- Naa20: (TS28, western) PMID:22101279
- Naa25: (TS22, immunohistochemistry) PMID:22101279; (TS28, western) PMID:22101279
- Nae1: (TS28, RNA in situ) PMID:16602821; (TS23, RNA in situ) PMID:16602821
- Nagk: (TS28, knock-in reporter) PMID:24194600
- Naip5: (TS23, RNA in situ) PMID:16602821; (TS28, RNA in situ) PMID:16602821
- Nalf1: (TS28, RNA in situ) PMID:15226823
- Nampt: (TS28, knock-in reporter) PMID:24194600; (TS22, RNA in situ) PMID:14681479
- Nanog: (TS28, RT-PCR) PMID:20646110
- Nanos1: (TS23, RNA in situ) PMID:16602821; (TS28, RNA in situ) PMID:16602821
- Napa: (TS23, RNA in situ) PMID:16602821; (TS28, RNA in situ) PMID:16602821
- Napb (N-ethylmaleimide sensitive fusion protein attachment protein beta): (TS28, RT-PCR) PMID:30995482; (TS28, RNA in situ) PMID:15226823
- Nars1: (TS22, RNA in situ) PMID:14681479
- Nat1: (TS28, western) PMID:9839355; (TS28, knock-in reporter) PMID:24194600
- Nat2: (TS28, western) PMID:9839355
- Nat8f2: (TS28, knock-in reporter) PMID:24194600
- Nat8f5: (TS28, knock-in reporter) PMID:24194600
- Nav1: (TS28, RNA in situ) PMID:15797708; (TS26, RNA in situ) PMID:15797708; 1 more
- Nav2: (TS28, RT-PCR) PMID:32081718; (TS22, RNA in situ) PMID:32081718; 1 more
- Nav3: (TS28, RNA in situ) PMID:15226823
- Naxe (NAD(P)HX epimerase): (TS28, knock-in reporter) PMID:24194600; (TS23, RNA in situ) PMID:16602821; 1 more
- Nbea: (TS28, RT-PCR) PMID:15071111
- Nbl1: (TS22, RNA in situ) PMID:16325379; (TS22, RT-PCR) PMID:16679559
- Nbn (nibrin): (TS22, RNA in situ) PMID:10915761
- Nbr1: (TS23, RNA in situ) PMID:16602821; (TS28, RNA in situ) PMID:16602821; 1 more
- Ncald: (TS28, knock-in reporter) PMID:24194600
- Ncam1: (TS27, RT-PCR) PMID:16687575; (TS23, RNA in situ) PMID:16602821; 4 more
- Ncam2: (TS22, RNA in situ) PMID:14681479
- Ncapd2: (TS22, RNA in situ) PMID:21440680
- Ncbp3: (TS28, knock-in reporter) PMID:24194600
- Ncf1: (TS22, RNA in situ) PMID:14681479
- Nck2: (TS28, RNA in situ) PMID:16602821; (TS23, RNA in situ) PMID:16602821
- Nckap1: (TS28, RNA in situ) PMID:16602821; (TS23, RNA in situ) PMID:16602821
- Nckap5l: (TS23, RNA in situ) PMID:16602821; (TS28, RNA in situ) PMID:16602821
- Nckipsd: (TS28, RNA in situ) PMID:16602821; (TS23, RNA in situ) PMID:16602821
- Ncoa1: (TS28, RNA in situ) PMID:15226823; (TS28, knock-in reporter) PMID:24194600
- Ncoa2: (TS28, RNA in situ) PMID:16602821; (TS23, RNA in situ) PMID:16602821
- Ncoa5: (TS28, knock-in reporter) PMID:24194600
- Ncoa6: (TS22, RNA in situ) PMID:14681479; (TS27, RNA in situ) PMID:10681503; 2 more
- Ncoa7 (nuclear receptor coactivator 7): (TS28, knock-in reporter) PMID:24194600; (TS28, RT-PCR) PMID:26668325; 1 more
- Ncor1: (TS28, RNA in situ) PMID:16602821; (TS23, RNA in situ) PMID:16602821
- Ncs1: (TS28, western) PMID:9030700
- Ndel1: (TS22, RNA in situ) PMID:14681479
- Ndfip2 (Nedd4 family interacting protein 2): (TS23, RNA in situ) PMID:16602821; (TS28, RNA in situ) PMID:16602821
- Ndn: (TS22, RNA in situ) PMID:14681479; (TS27, immunohistochemistry) PMID:14643685; 3 more
- Ndp: (TS23, knock-in reporter) PMID:21055480; (TS28, RNA in situ) PMID:8789439
- Ndrg1: (TS28, RNA in situ) PMID:15226823; (TS28, RT-PCR) PMID:25664690
- Ndrg2: (TS27, RNA in situ) PMID:15618518; (TS22, RNA in situ) PMID:14681479; 1 more
- Ndrg3: (TS28, RT-PCR) PMID:30995482
- Ndrg4 (N-myc downstream regulated gene 4): (TS27, RNA in situ) PMID:15618518; (TS28, RNA in situ) PMID:16602821; 2 more
- Ndst1: (TS27, RT-PCR) PMID:15944372; (TS28, RT-PCR) PMID:15944372
- Ndst2 (N-deacetylase/N-sulfotransferase (heparan glucosaminyl) 2): (TS27, RT-PCR) PMID:15944372; (TS28, RT-PCR) PMID:15944372
- Ndst3: (TS28, RT-PCR) PMID:15944372; (TS27, RT-PCR) PMID:15944372; 2 more
- Ndst4 (N-deacetylase/N-sulfotransferase (heparin glucosaminyl) 4): (TS28, RT-PCR) PMID:15944372; (TS27, RT-PCR) PMID:15944372; 1 more
- Ndufa13: (TS28, RNA in situ) PMID:16602821; (TS22, RNA in situ) PMID:14681479; 1 more
- Ndufb11: (TS28, RNA in situ) PMID:16602821; (TS23, RNA in situ) PMID:16602821
- Ndufs1: (TS22, RNA in situ) PMID:14681479
- Ndufs2: (TS22, RNA in situ) PMID:14681479
- Ndufv1: (TS28, knock-in reporter) PMID:24194600
- Ndufv3: (TS22, RNA in situ) PMID:12466854
- Nectin3: (TS28, RNA in situ) PMID:16602821; (TS23, RNA in situ) PMID:16602821
- Nedd1: (TS22, RNA in situ) PMID:21440680
- Nedd4: (TS28, knock-in reporter) PMID:24194600
- Nedd4l (neural precursor cell expressed, developmentally down-regulated gene 4-like): (TS28, RNA in situ) PMID:16602821; (TS23, RNA in situ) PMID:16602821
- Nedd8: (TS28, western) PMID:15183309; (TS28, RNA in situ) PMID:16602821; 1 more
- Nefh: (TS28, western) PMID:18558633; (TS28, RT-PCR); 1 more
- Nefl (neurofilament, light polypeptide): (TS28, RT-PCR); (TS28, immunohistochemistry) PMID:18687884; 4 more
- Nefm: (TS28, RT-PCR); (TS28, RT-PCR) PMID:19830834; 2 more
- Negr1: (TS22, RNA in situ) PMID:14681479; (TS28, knock-in reporter) PMID:24194600
- Neil3: (TS28, RT-PCR) PMID:19426544
- Nek11: (TS28, knock-in reporter) PMID:24194600
- Nek6: (TS22, RNA in situ) PMID:14681479
- Nek7 (NIMA (never in mitosis gene a)-related expressed kinase 7): (TS28, knock-in reporter) PMID:24194600
- Neo1: (TS26, RNA in situ) PMID:9441666; (TS25, RNA in situ) PMID:9441666; 3 more
- Nes: (TS22, immunohistochemistry) PMID:17604699; (TS22, immunohistochemistry) PMID:38526932; 15 more
- Neto1: (TS26, RNA in situ) PMID:15464227; (TS28, RNA in situ) PMID:15464227
- Neto2: (TS23, RNA in situ) PMID:16602821; (TS28, RNA in situ) PMID:16602821; 1 more
- Neurl1b: (TS28, RT-PCR) PMID:19723503
- Neurod1 (neurogenic differentiation 1): (TS24, RNA in situ) PMID:15226823; (TS24, immunohistochemistry) PMID:16368089; 14 more
- Neurod2: (TS22, RNA in situ) PMID:8607837; (TS28, northern) PMID:8816493; 2 more
- Neurod4: (TS27, RNA in situ) PMID:15618518; (TS28, RNA in situ) PMID:16602821
- Neurod6: (TS27, RNA in situ) PMID:15618518; (TS27, RNA in situ) PMID:7744035; 4 more
- Neurog1: (TS22, RNA in situ) PMID:14681479; (TS22, RNA in situ) PMID:17953485; 1 more
- Neurog2: (TS28, RNA in situ) PMID:16602821; (TS21, immunohistochemistry) PMID:24594479; 5 more
- Nexmif: (TS22, immunohistochemistry) PMID:22531377; (TS28, immunohistochemistry) PMID:22531377; 3 more
- Nf1: (TS28, RT-PCR); (TS28, RT-PCR) PMID:28934393
- Nf2: (TS28, western) PMID:15797715; (TS22, RNA in situ) PMID:14681479
- Nfatc2: (TS23, RNA in situ) PMID:21267068
- Nfe2l1: (TS27, RNA in situ) PMID:15618518
- Nfe2l2: (TS22, RNA in situ) PMID:14681479
- Nfia: (TS27, RNA in situ) PMID:15618518; (TS22, RNA in situ) PMID:14681479
- Nfib: (TS27, RNA in situ) PMID:15618518; (TS22, RNA in situ) PMID:9056636; 1 more
- Nfic: (TS28, RNA in situ) PMID:15226823
- Nfil3: (TS28, knock-in reporter) PMID:24194600; (TS28, RNA in situ) PMID:16602821; 1 more
- Nfix: (TS22, RNA in situ) PMID:14681479; (TS22, RNA in situ) PMID:9056636; 1 more
- Nfkbie: (TS27, RNA in situ) PMID:15618518
- Nfrkb (nuclear factor related to kappa B binding protein): (TS22, RNA in situ) PMID:14681479
- Nfs1 (nitrogen fixation gene 1 (S. cerevisiae)): (TS28, RNA in situ) PMID:16602821; (TS23, RNA in situ) PMID:16602821
- Nfu1: (TS28, RNA in situ) PMID:12915448
- Ngb: (TS28, RT-PCR) PMID:27542528; (TS28, western) PMID:27542528
- Ngf: (TS28, RT-PCR)
- Ngfr: (TS28, western) PMID:18186492; (TS23, RNA in situ) PMID:16602821; 5 more
- Nhlh1: (TS27, northern) PMID:8989525; (TS27, RNA in situ) PMID:15618518; 2 more
- Nhlh2: (TS27, RNA in situ) PMID:15618518; (TS28, knock-in reporter) PMID:24194600
- Nhlrc2 (NHL repeat containing 2): (TS23, RNA in situ) PMID:16602821; (TS28, RNA in situ) PMID:16602821
- Nhsl1: (TS28, knock-in reporter) PMID:24194600
- Nid1: (TS28, RT-PCR)
- Nipbl: (TS22, RNA in situ) PMID:14681479; (TS21, RNA in situ) PMID:26206533
- Nisch: (TS28, knock-in reporter) PMID:24194600; (TS28, RNA in situ) PMID:16602821; 1 more
- Nkain1: (TS28, RNA in situ) PMID:15226823
- Nkain2: (TS28, RT-PCR) PMID:27163549
- Nkain3: (TS28, RNA in situ) PMID:16602821; (TS23, RNA in situ) PMID:16602821
- Nkain4: (TS22, RNA in situ) PMID:14681479; (TS23, RNA in situ) PMID:16602821; 1 more
- Nkd1 (naked cuticle 1): (TS23, RNA in situ) PMID:21267068; (TS23, RNA in situ) PMID:16602821; 2 more
- Nkd2: (TS28, RNA in situ) PMID:16602821; (TS23, RNA in situ) PMID:16602821
- Nkx2-1: (TS28, RNA in situ) PMID:16602821; (TS23, RNA in situ) PMID:16602821
- Nkx2-2: (TS27, RNA in situ) PMID:15618518
- Nkx2-4: (TS22, RNA in situ) PMID:14681479
- Nkx3-2: (TS23, RNA in situ) PMID:16602821; (TS28, RNA in situ) PMID:16602821
- Nlgn1: (TS28, immunohistochemistry) PMID:19926856
- Nlgn3: (TS23, RNA in situ) PMID:16602821; (TS28, RNA in situ) PMID:16602821
- Nlrp3: (TS28, RNA in situ) PMID:16602821; (TS23, RNA in situ) PMID:16602821
- Nmb: (TS28, knock-in reporter) PMID:24194600
- Nme1: (TS22, RNA in situ) PMID:17033939; (TS22, RNA in situ) PMID:14681479; 5 more
- Nme2: (TS21, RNA in situ) PMID:16082520; (TS23, RNA in situ) PMID:16082520; 1 more
- Nme3: (TS21, RNA in situ) PMID:16082520; (TS26, RNA in situ) PMID:16082520; 1 more
- Nme4: (TS23, RNA in situ) PMID:16082520; (TS21, RNA in situ) PMID:16082520; 1 more
- Nme6: (TS28, knock-in reporter) PMID:24194600
- Nme7: (TS22, RNA in situ) PMID:14681479
- Nmnat2: (TS22, RNA in situ) PMID:14681479
- Nmral1 (NmrA-like family domain containing 1): (TS28, knock-in reporter) PMID:24194600
- Nnat: (TS23, RNA in situ) PMID:16602821; (TS28, RNA in situ) PMID:16602821
- Noct: (TS28, RNA in situ) PMID:16602821; (TS23, RNA in situ) PMID:16602821
- Nol4l: (TS28, knock-in reporter) PMID:24194600
- Nomo1: (TS28, RNA in situ) PMID:16602821; (TS23, RNA in situ) PMID:16602821
- Nop10: (TS28, knock-in reporter) PMID:24194600
- Nos1: (TS28, RT-PCR); (TS26, western) PMID:23940011; 7 more
- Nos1ap: (TS28, knock-in reporter) PMID:24194600
- Nos2 (nitric oxide synthase 2, inducible): (TS28, RT-PCR)
- Nos3 (nitric oxide synthase 3, endothelial cell): (TS28, RT-PCR)
- Notch1: (TS28, RT-PCR); (TS28, knock-in reporter) PMID:24194600
- Notch2: (TS23, RNA in situ) PMID:16602821; (TS28, RT-PCR); 3 more
- Notch3: (TS28, RNA in situ) PMID:16602821; (TS22, RNA in situ) PMID:14681479; 3 more
- Notch4: (TS28, RT-PCR); (TS28, RNA in situ) PMID:16602821; 1 more
- Nova1: (TS23, RNA in situ) PMID:16602821; (TS28, RNA in situ) PMID:16602821
- Nova2: (TS28, RNA in situ) PMID:16602821; (TS23, RNA in situ) PMID:16602821
- Npc1: (TS28, RNA in situ) PMID:10936208; (TS23, RNA in situ) PMID:10936208
- Npff: (TS28, knock-in reporter) PMID:24194600
- Nphp1: (TS28, knock-in reporter) PMID:24194600
- Npr2: (TS22, RNA in situ) PMID:14681479
- Npr3: (TS23, RNA in situ) PMID:16602821; (TS28, RNA in situ) PMID:16602821
- Nptn: (TS28, knock-in reporter) PMID:24194600
- Nptx1: (TS28, RNA in situ) PMID:16602821; (TS23, RNA in situ) PMID:16602821
- Npy: (TS28, RT-PCR) PMID:27163549
- Npy1r: (TS28, RNase protection) PMID:9722158; (TS27, RNase protection) PMID:9722158
- Npy2r: (TS28, RNase protection) PMID:9722158; (TS23, RNA in situ) PMID:16602821; 2 more
- Npy5r: (TS28, RNA in situ) PMID:16602821; (TS23, RNA in situ) PMID:16602821
- Nr1d1: (TS28, RT-PCR) PMID:15044550; (TS28, knock-in reporter) PMID:24194600
- Nr1d2 (nuclear receptor subfamily 1, group D, member 2): (TS22, RNA in situ) PMID:14681479
- Nr1h3: (TS28, knock-in reporter) PMID:24194600
- Nr2c2: (TS28, knock-in reporter) PMID:24194600; (TS22, RNA in situ) PMID:9694834; 2 more
- Nr2f1: (TS22, RNA in situ) PMID:7947324; (TS22, RNA in situ) PMID:7708064; 1 more
- Nr2f2: (TS26, RNA in situ) PMID:10473129; (TS21, RNA in situ) PMID:10473129; 12 more
- Nr2f6: (TS27, RNA in situ) PMID:15618518; (TS22, RT-PCR) PMID:16679559; 2 more
- Nr3c1: (TS23, RNA in situ) PMID:16602821; (TS28, RT-PCR) PMID:30698747; 1 more
- Nr4a1 (nuclear receptor subfamily 4, group A, member 1): (TS28, RT-PCR) PMID:27163549
- Nr4a2: (TS28, RNA in situ) PMID:16602821; (TS28, RT-PCR) PMID:27163549; 2 more
- Nr5a1: (TS28, RT-PCR) PMID:19147497
- Nr6a1: (TS28, RNA in situ) PMID:15226823; (TS28, knock-in reporter) PMID:19164181
- Nras: (TS28, RNA in situ) PMID:16602821; (TS23, RNA in situ) PMID:16602821; 1 more
- Nrbp1: (TS28, RT-PCR) PMID:30995482
- Nrbp2: (TS28, knock-in reporter) PMID:24194600; (TS27, RNA in situ) PMID:18619852; 2 more
- Nrcam: (TS22, RNA in situ) PMID:14681479; (TS27, immunohistochemistry) PMID:12182881; 3 more
- Nrep: (TS28, RNA in situ) PMID:16602821; (TS23, RNA in situ) PMID:16602821
- Nrg1: (TS26, RNA in situ) PMID:9342050
- Nrg4: (TS27, RT-PCR) PMID:29317193
- Nrgn: (TS28, RT-PCR) PMID:20693275; (TS28, immunohistochemistry) PMID:21592321; 1 more
- Nrgnos: (TS28, RT-PCR) PMID:20693275
- Nrip1: (TS28, RNA in situ) PMID:16602821; (TS23, RNA in situ) PMID:16602821; 1 more
- Nrn1: (TS28, RT-PCR) PMID:18265009
- Nrn1l (neuritin 1-like): (TS28, RNA in situ) PMID:15226823; (TS28, RT-PCR) PMID:18265009
- Nrp1: (TS24, immunohistochemistry) PMID:8748368; (TS23, RNA in situ) PMID:16602821; 2 more
- Nrp2: (TS28, RNA in situ) PMID:16602821; (TS23, RNA in situ) PMID:16602821
- Nrsn1: (TS28, knock-in reporter) PMID:24194600; (TS28, western) PMID:16527258
- Nrsn2: (TS28, western) PMID:16527258
- Nrtn: (TS28, RNA in situ) PMID:16602821; (TS23, RNA in situ) PMID:16602821
- Nrxn1: (TS28, RT-PCR) PMID:30995482; (TS28, immunohistochemistry) PMID:19926856; 2 more
- Nrxn2: (TS23, RNA in situ) PMID:7722633
- Nrxn3: (TS28, RT-PCR) PMID:30995482
- Nsd1 (nuclear receptor-binding SET-domain protein 1): (TS27, RNA in situ) PMID:15618518
- Nsd3: (TS28, knock-in reporter) PMID:24194600
- Nsf: (TS23, RNA in situ) PMID:16602821; (TS28, knock-in reporter) PMID:24194600; 3 more
- Nsfl1c: (TS23, RNA in situ) PMID:16602821; (TS28, RNA in situ) PMID:16602821
- Nsg1: (TS23, RNA in situ) PMID:16602821; (TS28, knock-in reporter) PMID:24194600; 1 more
- Nsmf: (TS23, RNA in situ) PMID:16602821; (TS28, RNA in situ) PMID:16602821; 1 more
- Nsun5: (TS28, knock-in reporter) PMID:24194600
- Nsun7 (NOL1/NOP2/Sun domain family, member 7): (TS28, knock-in reporter) PMID:24194600
- Nt5c: (TS28, knock-in reporter) PMID:24194600
- Nt5c2: (TS22, RNA in situ) PMID:14681479
- Nt5c3: (TS22, RNA in situ) PMID:14681479
- Nt5dc2: (TS28, RT-PCR) PMID:15018818; (TS26, RT-PCR) PMID:15018818
- Nt5e (5' nucleotidase, ecto): (TS28, RT-PCR)
- Ntan1: (TS22, RNA in situ) PMID:14681479; (TS28, RT-PCR)
- Ntaq1: (TS28, knock-in reporter) PMID:24194600
- Ntf3: (TS28, RT-PCR) PMID:15044550; (TS28, RT-PCR) PMID:28588446; 3 more
- Ntm: (TS28, RNA in situ) PMID:16602821; (TS23, RNA in situ) PMID:16602821; 1 more
- Ntn1: (TS28, RNA in situ) PMID:16602821; (TS23, RNA in situ) PMID:16602821; 1 more
- Ntn4: (TS28, knock-in reporter) PMID:24194600; (TS28, RT-PCR) PMID:11038171; 2 more
- Ntrk1: (TS28, knock-in reporter) PMID:24194600; (TS28, RNA in situ) PMID:16602821
- Ntrk2: (TS28, RNA in situ) PMID:18760367; (TS28, RNA in situ) PMID:16602821; 1 more

Structure: cerebellum
Identifier: EMAPA:17787
Parent terms: part of metencephalon alar plate
Child terms with annotated genes: cerebellum intraventricular portion (20); rest of cerebellum (632); cerebellum dorsal part (4); cerebellum lateral part (7); cerebellum layer (1321); cerebellum vermis (37); cerebellar hemisphere (12); cerebellum lobe (10); cerebellum white matter (159); cerebellum Purkinje cell cluster (45); cerebellum gray matter (922); cerebellum lobule (32); cerebellum fissure (1)
